ZNF394 (Homo sapiens): relations recorded in curated interaction databases

ZNF394 interacts with AGRN (BioGRID) [PMID 29872149]; CCNDBP1 (IntAct/BioGRID) [PMID 25416956]; CLK2 (IntAct/BioGRID) [PMID 25416956]; CTNNBL1 (IntAct/BioGRID) [PMID 28514442, 33961781]; DDX54 (BioGRID) [PMID 32296183]; RNPS1 (IntAct/BioGRID) [PMID 32296183]; SCAND1 (IntAct/BioGRID) [PMID 28514442, 32296183, 33961781]; USP7 (BioGRID) [PMID 25925205]; ZBTB47 (IntAct/BioGRID) [PMID 32296183]; ZNF397 (IntAct/BioGRID) [PMID 26186194, 28514442, 33961781]; ZSCAN20 (IntAct/BioGRID) [PMID 26186194, 28514442, 33961781]; ZSCAN32 (IntAct/BioGRID) [PMID 26186194, 28514442, 33961781].